GO term: tRNA C3-cytosine methylation
Species: Bos taurus
Database: Gene Ontology annotations
Description: The process whereby a cytosine in a tRNA is methylated at position 3 of the cytosine.
Identifier: GO:0106217
Parent terms: is a tRNA methylation
Aspect: biological process
Evidence codes: IBA biological aspect of ancestor; IEA electronic annotation

Genes annotated directly (2):
- SARS1 (seryl-tRNA synthetase 1): involved in, IEA
- DALRD3 (DALR anticodon binding domain containing 3): involved in, IBA
